# integral component of nuclear inner membrane

Organism: Homo sapiens
Source: Harmonizome dataset COMPARTMENTS Curated Protein Localization Evidence Scores
Set type: cellular component
Association: protein-cellular component associations by integrating evidence from manual literature curation
Measurement: association by literature curation

The component of the nuclear inner membrane consisting of gene products and protein complexes that have some part that penetrates at least one leaflet of the membrane bilayer. This component includes gene products that are buried in the bilayer with no exposure outside the bilayer. (Gene Ontology, GO_0005639)

Genes (11):
LEMD2, LBR, LEMD3, P2RX7, P2RX6, P2RX4, P2RX5, P2RX2, P2RX3, P2RX1, SUN1
